PD082393
Homo sapiens, Probes & Drugs

Targets (4):
- AURKB (aurora kinase B): biochemical pActivity 5.75
- INCENP (inner centromere protein): biochemical pActivity 5.75
- CYP3A4 (cytochrome P450 family 3 subfamily A member 4): biochemical pActivity 6.64
- TTK (TTK protein kinase): biochemical pActivity 8.39
